substantia innominata/basal nucleus, transitional part
Mus musculus, Enrichr library Allen Brain Atlas

Set type: genes expressed above or below the brain average in a brain structure
Resource: http://www.brain-map.org/

Up-regulated or higher (301):
Aamp, Adamts18, Adarb2, Adcy5, Adgrg1, Adora2a, Aldh1b1, Aldh5a1, Alk, Alppl2, Ap4m1, Hap1, Apobec4, Ar, Arl6, Arx, Ascl1, Atp11b, Baiap3, Bcl11b, Bex4, Bicdl2, Blcap, Brms1, C12ORF10,
C1qa, C1qc, C22ORF23, C2ORF44, C6ORF201, C7ORF34, Ca1, Ca11, Cacna2d3, Cadm1, Cartpt, Cbx5, Ccdc6, Ccdc7a, Cd1d1, Cdc27, Cdca7, Cdh8, Cdkn2c, Cebpe, Cenph, Chad, Chmp1b, Chrm5, Chrna10,
Chrna2, Cmas, Cnot10, Col2a1, Col6a1, Cop1, Copg2, Coq8b, Crabp1, Crh, Crym, Cryzl1, Csmd3, Daam1, Dapk2, Dbr1, Ddb2, Ddx52, Depdc7, Dgat2, Dlx6, Dock10, Dock6, Dpy19l3, Drd1,
Drd2, Drd3, Dzip1l, Ebf4, Ecel1, Eef1b2, Elfn1, Elmo1, Epm2aip1, Erlin1, Ezr, Fam53a, Fbxl4, Flrt3, Fmo5, Gabrg1, Gad1, Gad2, Galr1, Gbx1, Glt6d1, Gnai2, Gnal, Gnb4, Golga5,
Gpank1, Gpc3, Gpc5, Gpr101, Gpr149, Gpr17, Gpr22, Gpr6, Gpr62, Gpr83, Gpr88, Gprin3, Grm7, Gtf3a, Gtf3c6, Ngb, Gucy1a1, H2ac15, H2az2, Hapln1, Hirip3, Hmgb4, Hmgxb3, Hoxa10, Hs2st1,
Htr7, Hyal2, Hydin, Il1rl2, Il36a, Insyn2a, Itgb1bp1, Itprip, Kcna5, Kcnq5, Khk, Klhl29, Klhl5, Klhl7, Ldoc1, Lhx6, Lhx9, Lmln, Lmod3, LOC101929469, LOC728392, Lratd1, Lsg1, Lsm10, Lypd1,
Magohb, Malt1, Man1a, Mb, Med16, Mest, Mid2, Morn1, Mpo, Msx2, Mttp, Myo1a, Ncam1, Ncaph, Ndn, Nenf, Neto1, Nlrc5, Nnat, Nol3, Npy2r, Nr2c1, Nrsn2, Nsfl1c, Nt5c1b,
Nt5dc1, Ntn1, Ntrk1, Nts, Ocm, Oprk1, OR1I1, Or51a7, Or51f2, P3h3, Papolb, Pbx3, Pcca, Pcdh11x, Pcdh8, Pde10a, Pde11a, Pde1a, Pde1c, Pdgfra, Pdyn, Peg10, Penk, Pex7, Pgpep1l,
Phka1, Phospho2, Pik3ip1, Pla2g3, Plekha7, Plp2, Pnma2, Ppp1r2, Prkg1, Prpf38b, Prss37, Psapl1, Ptafr, Ptges, Rab27b, Rbpjl, Rgs10, Rgs2, Rgs20, Rgs9, Rgs9bp, Ric8b, Ring1, Ripk3, Rpf2,
Rps15, Rps21, Rxfp3, S100pbp, Sack1b, Scarb2, Sema3c, Serpina9, Serpinb2, Sertad4, Sesn3, Shkbp1, Sigirr, Sla2, Slc10a4, Slc17a8, Slc26a3, Slc32a1, Slc40a1, Slc6a1, Sorcs3, Srsf7, Ssbp4, Syde2, Syt10,
Syt6, Sytl5, Taar5, Tac2, Tacr1, Tacr3, Tbc1d16, Tbxa2r, Tcerg1l, Tex22, Tfap2e, Thbs3, Thumpd1, Tial1, Tifa, Tm4sf20, Tmed1, Tmem183a, Tmem38b, Tmem86a, Tmem91, Tmprss3, Tmx4, Tnfsf14, Tox4,
Tpo, Trim55, Trp73, Txndc2, Txndc5, Usp11, Usp50, Vat1, Vat1l, Wfdc9, Wfs1, Wnt16, Wnt3a, Wsb1, Xpo1, Zbtb2, Zbtb20, Zbtb7b, Zc3h12d, Zcchc12, Zdbf2, Zfp667, Zmym3, ZNF483, Zng1,
Zswim5

Down-regulated or lower (300):
A1bg, Aard, Acadm, Adam2, Adat2, Adora1, Adprhl1, AIM1, Aldh7a1, Allc, Anks1, Aoc2, Ap3m1, Apba1, Apbb2, Arap1, Arfip1, Arhgap9, Arl6ip4, Ascc3, B3gnt7, Bcdin3d, Bmp5, Bmp6, C16ORF92,
C1QTNF9B, C2cd2, C2ORF72, C4ORF22, C4ORF50, C5ar1, Ca5a, Cacna1s, Carmil2, Cbx8, Ccdc39, Cd164l2, Cd19, Cd3g, Cdc42bpg, Cdon, Chek2, Chlsn, Ciita, Ckmt2, Coq9, Cpeb1, Crisp1, Csnk1d, Csnk1g3,
Cwf19l2, Cxcl3, Cxxc5, Cysltr1, Dab2ip, Dapk3, Dars1, Dcaf4, Ddx11, Ddx56, Dennd3, Dhps, Dhx37, Dmrtb1, Dolk, Eef1akmt1, Eif2b3, Ell2, Elovl2, Elp4, Eml4, Ephb3, Ephb4, Eri1, Fam8a1,
Fan1, Fbln5, Fbln7, Fbxl15, Fhit, Fmo4, Frmpd1, Fsip1, Fth1, Fxyd3, Fzd9, Gab3, Gale, Gfral, Gins4, Gja8, Glb1, Glrx5, Gml, Gnptab, Golph3, Golt1a, Gpatch2, Gprc6a, Grk2,
Gtf2a1, Haus3, Hax1, Hdhd3, Hecw1, Helb, Hemk1, Hes2, Hmcn1, Hnf4g, Hsd17b14, Hsh2d, Inhbb, Itga7, Katnb1, Kcnj3, Kcnn1, KIAA0196, KIAA0825, Kif13b, Kif1c, Kpna1, Laptm4a, Larp6, Lax1,
Lepr, Lig3, Lim2, Tgs1, Lmf1, Lrrfip1, Lrwd1, M6pr, Mafg, Magee2, Manba, Map2k2, Mapk13, Matcap1, Mbd1, Mcm9, Mef2b, Mepe, Mob4, Mreg, Mrpl11, Mrpl47, Mrps34, Msl1, Mtch2,
Mthfsd, Myadm, Myf5, Naa20, Necab3, Neurl3, Nexn, Nfic, Nkpd1, Nmnat1, Nol10, Nop10, Nox3, Npvf, Nrn1, Nrn1l, Or2b11, OR5J2, Osm, Ostn, Otog, Otop1, Oxnad1, P4ha2, Pabir2,
Pakap, Papln, Pcdhb11, Pcdhb16, Phf7, Phpt1, Pias3, Pigx, Pik3c2a, Pin1, Pla2g7, Poglut1, Polr1c, Polr2a, Polr3k, Pomp, Pparg, Ppp1r14d, Prdx4, Prelp, Prss56, Psenen, Rab10, Rab38, Rab43,
Ralgapa1, Rbfa, Rc3h1, Renbp, Rhpn1, Rims1, Rims4, Rnd3, Rnf217, Rnf41, Rpa1, Rptn, Rtel1, Rtp2, Runx1, Ruvbl1, Rwdd1, Sack1e, Scnn1a, Scrt2, Sec23a, Sec24b, Septin5, Sh2b2, Sh3bgrl2,
Sh3tc1, Shox2, Slc17a3, Slc22a2, Slc25a20, Slc30a3, Slc38a12, Slc43a1, Slc5a9, Slu7, Smg6, Snap23, Snap29, Snrnp25, Socs4, Spa17, Spata20, Spice1, Spmip8, Stap2, Stard10, Stard13, Suds3, Tada1, Tapt1,
Tas1r2, Tbc1d1, Tbc1d12, Tdp2, Tdrd9, Terb1, Tg, Tgif1, Thumpd2, Tie1, Tigd5, Tle6, Tmed6, Tmem106a, Tmem150c, Tmem216, Tmem82, Tmprss11f, Tnks2, Tomm22, Trim14, Tsen2, Tspan12, Ttll7, Tymp,
Ubap1, Ubl4a, Ubqln3, Ubxn11, Ubxn2a, Unc119b, Usp44, Utp3, Vgll4, Vps13a, Wdr25, Wiz, Wrap53, Yeats4, Zbtb10, Zbtb8os, Zfp128, Zfp639, Zfp652, Zfp691, Zic3, ZNF420, ZNF565, ZNF585A, ZNF665
